Organism: Drosophila melanogaster
Source: Gene Ontology annotations
Aspect: biological process
Evidence codes: IDA direct assay

Genes annotated directly (2):
- Sxl (Sex lethal): involved in, IDA PMID:23788626
- how (held out wings): involved in, IDA PMID:23788626

GO term: negative regulation of RNA export from nucleus
Any process that stops, prevents, or reduces the frequency, rate or extent of the directed movement of RNA from the nucleus into the cytoplasm.
Identifier: GO:0046832
Synonyms: down regulation of RNA export from nucleus; down-regulation of RNA export from nucleus; downregulation of RNA export from nucleus; negative regulation of RNA export from cell nucleus; negative regulation of RNA export out of nucleus; negative regulation of RNA transport from nucleus to cytoplasm
Parent terms: is a negative regulation of nucleobase-containing compound transport; is a negative regulation of nucleocytoplasmic transport; is a regulation of RNA export from nucleus
Regulates: negatively regulates RNA export from nucleus
